Organism: Homo sapiens
Source: CellMarker 2.0
Tissue: Endometrium
Condition: normal

Marker genes (23):
- ABCG2 (ATP binding cassette subfamily G member 2 (JR blood group)): experiment (PMID 23460308)
- ALCAM (activated leukocyte cell adhesion molecule): reported as CD166; experiment (PMID 23460308)
- CD34 (CD34 molecule): experiment (PMID 23460308)
- CD44 (CD44 molecule (IN blood group)): experiment (PMID 23460308)
- ENG (endoglin): experiment (PMID 23460308)
- ICAM1 (intercellular adhesion molecule 1): reported as CD54; experiment (PMID 23460308)
- ITGA4 (integrin subunit alpha 4): experiment (PMID 23460308)
- ITGB1 (integrin subunit beta 1): reported as CD29; experiment (PMID 23460308)
- KIT (KIT proto-oncogene, receptor tyrosine kinase): reported as CD117; experiment (PMID 23460308)
- LGR5 (leucine rich repeat containing G protein-coupled receptor 5): experiment (PMID 23475985)
- MCAM (melanoma cell adhesion molecule): reported as CD146; experiment (PMID 23460308)
- MSI1 (musashi RNA binding protein 1): experiment (PMID 21751144)
- Nestin: experiment (PMID 23460308)
- NT5E (5'-nucleotidase ecto): reported as CD73; experiment (PMID 23460308)
- PDGFRB (platelet derived growth factor receptor beta): experiment (PMID 23460308)
- PECAM1 (platelet and endothelial cell adhesion molecule 1): reported as CD31; experiment (PMID 23460308)
- POU5F1 (POU class 5 homeobox 1): reported as OCT4; experiment (PMID 23460308)
- PROM1 (prominin 1): reported as CD133; experiment (PMID 23460308)
- PTPRC (protein tyrosine phosphatase receptor type C): reported as CD45; experiment (PMID 23460308)
- SOX2 (SRY-box transcription factor 2): experiment (PMID 23460308)
- SSEA-4: experiment (PMID 23460308)
- THY1 (Thy-1 cell surface antigen): reported as CD90; experiment (PMID 23460308)
- VCAM1 (vascular cell adhesion molecule 1): reported as CD106; experiment (PMID 23460308)

Cell type: Endometrial stem cell, Endometrium
Cell Ontology: CL:0000034
Papers: Expression of a putative stem cell marker Musashi-1 in endometrium. Histology and histopathology 2011 (PMID 21751144) | Prospective biomarkers of stem cells of human endometrium and fallopian tube compared with bone marrow. Cell and tissue research 2013 (PMID 23460308) | Leucine-rich repeat-containing G-protein-coupled receptor 5 (Lgr5) as a putative human endometrial stem cell marker. Molecular human reproduction 2013 (PMID 23475985)
